3'-nucleotidase activity (GO:0008254)
Mus musculus, miEAA, GO Annotations indirect mature

microRNAs (4):
mmu-miR-26a-5p, mmu-miR-324-3p, mmu-miR-500-3p, mmu-miR-501-3p
